ARL1 (Homo sapiens): relations recorded in MSigDB transcription factor motif sets

ARL1 has its expression controlled by EGR1; EGR2; EGR3; MYB; POU2F1; SP1; XBP1.